DisGeNET Gene-Disease Associations
Organism: Homo sapiens
Source: Harmonizome
Gene-disease associations sourced from curated repositories, GWAS catalogues, animal models and the scientific literature

Circulatory Depression: PIK3CA, PIK3CB, PIK3CD, PIK3CG, PTEN
Recurrent Lymphoma: CD55, CSF3, IGH, KRT20, MS4A1, SMUG1
Resectable Intrahepatic Cholangiocarcinoma: CEACAM3, CEACAM5, CEACAM7, PSG2, TNFSF10
Cd59 Deficiency: CD55, CD59, ITGB2, PIGA, PIGM
Neoplasm Of The Anterior Pituitary: BRAF, CTNNB1, NF2, PDGFB, SMARCB1, SUFU
  A tumor (abnormal growth of tissue) of the adenohypophysis, which is also known as the anterior lobe of the pituitary gland. (Human Phenotype Ontology, HP_0011750)
Primary Erythermalgia: GLA, MCF2L2, SCN10A, SCN11A, SCN9A, TRPV1
Recurrent Rectal Cancer: CEACAM3, CEACAM5, CEACAM7, PSG2, SMUG1, TP53
Chronic Iridocyclitis: HLA-DQA1, HLA-DQB1, HLA-DRB1, IFNB1, MDM2, RBM45
Illusions, Visual: ASXL1, PAFAH1B1, SF3B1, TET2, YWHAE
Mineralocorticoid Deficiency: CYP21A2, CYP2C19, HSD3B2, MC2R, POMC, REN
Thoracoabdominal Aortic Aneurysm, Ruptured: AOC3, ATP7A, EFEMP2, KLF15, SERPINE1
Periprocedural Myocardial Infarction: CYP2C19, GCG, HPSE, MTHFR, P2RY12, SERPINA5
Muscle Hematoma: F10, F13A1, F13B, F2, F7, SERPINF2
Reflex Epilepsy, Photosensitive: BRD2, CHD2, CYP27A1, NEDD4L, SPDEF, SV2A
Inferior Lens Subluxation: BAP1, CYSLTR2, GNA11, GNAQ, SF3B1
Egg Drop Syndrome: LAMP3, LSAMP, PIK3CA, PIK3CB, PIK3CD, PIK3CG
Blood Group Incompatibility: ABO, ACP1, ADA, G6PD, RUNX1, SLC4A1
Mantle Cell Lymphoma Refractory: BMI1, BTK, CLEC4D, FH, IBTK, SMUG1
Refractory Chronic Myelogenous Leukemia, Bcr-Abl1 Positive: ABL1, BCL6, BCR, PRKAA1, PRKAA2, PRKAB1
Neurogenic Arthropathy: DHCR24, ELP1, NTRK1, TNFRSF11A, TNFRSF11B, TNFSF11
Ruptured Abdominal Aortic Aneurysm: AOC3, ATP7A, EFEMP2, KLF15, SERPINE1
Endometrioid Intraepithelial Neoplasia: FOXO1, PIK3CA, PIK3CB, PIK3CD, PIK3CG, SMUG1
Endometrial Undifferentiated Carcinoma: POLE, SMARCA4, SMARCB1, ZEB1
Acute Exacerbation Of Chronic Obstructive Bronchitis: PIK3CA, PIK3CB, PIK3CD, PIK3CG
Neuroendocrine Cervical Carcinoma: CD99, PIK3CA, PIK3CB, PIK3CD, PIK3CG
New Onset Diabetes After Transplant: ABCC8, ADIPOQ, CRTC2, IRS1, IRS2, TCF7L2
Visually Threatening Diabetic Retinopathy: CXCL12, GRB2, LTA, NHS, SERPINF1, VEGFA
Progressive Retinal Atrophy: CCDC66, CNGB1, GNAT1, GNAZ, GUCA1A, SLC4A3
Pik3Ca Related Overgrowth Syndrome: PIK3CA, PIK3CB, PIK3CD, PIK3CG
Metastatic Glioma: KDM6B, PIK3CA, PIK3CB, PIK3CD, PIK3CG
